Organism: Homo sapiens
Source: Alliance of Genome Resources disease annotations
Evidence codes: IAGP association of genotype and phenotype; IEA electronic annotation

Associated genes (1):
- KLHL40 (kelch like family member 40): implicated, IAGP | implicated via orthology, IEA based on Klhl40 (Mmu)

Disease: nemaline myopathy 8
A nemaline myopathy characterized by fetal akinesia or hypokinesia, followed by contractures, fractures, respiratory failure, and swallowing difficulties apparent at birth that has material basis in homozygous or compound heterozygous mutation in the KLHL40 gene on chromosome 3p22.
Identifier: DOID:0110930
Synonyms: NEM8; nemaline myopathy 8, autosomal recessive
Parent terms: is a autosomal recessive disease; is a nemaline myopathy
